# CREBL2 (cAMP responsive element binding protein like 2)

Organism: Homo sapiens
Source: ChEA3 tissue library, lung
Content: genes co-expressed with the factor in samples of this tissue

Co-expressed genes (300):
ITM2B, CTSS, CTSO, CD4, ADPRH, ADA2, CMKLR1, FBXL3, ASAH1, HLA-DMB, HLA-DPA1, HLA-DRA, UBL3, SERINC1, CAT, STX12, OTUD1, SELENOP, MS4A7, ALDH2, C2, MAN1A1, LIPA, ATP6V1B2, HSD17B4,
TGFBR2, ENPP4, OSBPL11, MAN2B1, RNF13, SAMHD1, AOC3, LAPTM5, SLCO2B1, SLFN11, FCGR3A, CYBB, GLUL, C1QA, CD302, FPR3, HLA-DOA, NDFIP1, EFCAB14, PSAP, FIG4, IFNAR1, RNF146, GPD1L, LPL,
FCGRT, GGA2, PJA2, MRC1, SLC46A3, PPP2R5A, C1QC, RAP1A, TFEC, SLC39A8, GPR34, PRKAR1A, NEK7, RRAGD, LTA4H, CLIC2, MSR1, FBXL5, LMBRD1, CERT1, HLA-DMA, MS4A4A, CYBRD1, PLEKHO2, CSGALNACT2,
CXCL16, SACM1L, SERPING1, C3AR1, TXNIP, OTULINL, ARL8B, FCHO2, STOM, SNX1, ABCG1, LYZ, ARHGAP31, ALOX5, SFTPA1, CD300LF, GLIPR2, NCKAP1L, ZNF25, HSD17B11, TBC1D9, GSAP, SCPEP1, CD74, CCR1,
NHLRC3, NLRC4, SORT1, CSF1R, CBX7, HNMT, NPNT, OLR1, SNX10, C1QB, CYP27A1, DRAM1, ACP5, TXNDC11, AQP4, RMDN3, THBD, QKI, SPART, SLC34A2, MARCO, FAM8A1, P2RY14, SFTPA2, HLA-DPB1,
NCF2, ACE, RPS6KA1, CALCOCO1, TNFSF12, THEMIS2, SMARCA2, APOE, TAPT1, MDFIC, KCTD12, SLC15A3, LAMP3, GIMAP8, AQP1, SPARCL1, HEXB, USP12, DPYD, MTARC2, CLIC5, CD86, ARRDC4, IRF8, CD163,
GRN, RHOA, SLC49A3, SLC27A3, RGCC, ZMYND15, SUSD6, IFIT5, CTSD, SESN1, STAT5A, HLF, CEBPA, CYYR1, ECM2, ANOS1, CTSH, PDCD6IP, MPEG1, RNF144B, RNASE6, HLA-DQB1, GNAQ, TNFSF13, ZBTB4,
HK3, ADH1B, FGL2, TMEM273, RNF38, SIGLEC1, GPD1, VAMP3, TNS1, TMT1A, MAFB, EPAS1, PLBD1, FGR, PPT1, ZDHHC3, TACC1, NEBL, CYTH1, RNF130, LMO2, OSCAR, EMILIN2, MGAT3, GRB2,
MEF2A, TCN2, RAPGEF1, ERG, CTSZ, SFTPD, IQSEC1, DOCK2, ADGRF5, TSPAN12, ERAP1, LUM, PNRC2, MGAT1, EDNRB, SCP2, CALCOCO2, CREG1, GSN, CGNL1, FBP1, FLVCR2, PAPSS2, B3GNT2, PLEKHB2,
ABI3BP, KLF11, MTMR6, ACSL5, BTN3A3, SH3GLB1, RAB20, TIMP3, RAB11FIP1, CCDC69, HLA-E, SLC15A2, SPI1, FHL1, HBP1, CELF2, EIF4E3, FGD5, SERPINA1, APOL3, CD93, ARHGEF6, GM2A, HLA-DRB1, MANBA,
VSIG4, EDEM1, CD68, CACNA2D2, LAPTM4A, PTPRO, NDNF, SLC31A2, C1orf162, RASSF4, IL1R1, TLR8, PAPSS1, TMEM167B, CNDP2, SH3BP5, STAT3, COL8A2, UBE2J1, YPEL2, ADCY7, ELAPOR2, TLR4, HCK, CDKN1B,
CLDN18, MGAT4A, A2M, FUCA1, VEGFD, EIF4EBP2, GPR137B, RASSF2, IGIP, MSN, FMO2, SYK, TNFRSF14, HIPK3, CLEC14A, PARVG, MVB12B, IFNGR1, PLXDC2, TLR1, RRM2B, ADPGK, BHLHE41, DPEP2, FHL5
